snRNA transcription by RNA polymerase III
Candida albicans SC5314, Gene Ontology annotations

The synthesis of small nuclear RNA (snRNA) from a DNA template by RNA Polymerase III (Pol III), originating at a Pol III promoter.

Identifier: GO:0042796
Synonyms: snRNA transcription from Pol III promoter; snRNA transcription from RNA polymerase III promoter
Parent terms: is a transcription by RNA polymerase III; is a snRNA transcription
Aspect: biological process
Evidence codes: IBA biological aspect of ancestor

Genes annotated directly (1):
- CAALFM_CR05550CA (DNA-directed RNA polymerase III core subunit): involved in, IBA
